dynein complex
Schizosaccharomyces pombe, Gene Ontology annotations

Any of several large complexes that contain two or three dynein heavy chains and several light chains, and have microtubule motor activity.

Identifier: GO:0030286
Parent terms: is a microtubule associated complex; is a catalytic complex
Child terms with annotated genes: cytoplasmic dynein complex (5)
Aspect: cellular component
Evidence codes: IEA electronic annotation

Genes annotated directly (2):
- dhc1 (dynein heavy chain, minus-end directed microtubule motor Dhc1): part of, IEA
- dlc2 (dynein light chain Dlc2): part of, IEA

Further genes annotated to more specific terms (3):
- dic1 (meiotic dynein intermediate chain Dic1)
- dlc1 (dynein light chain Dlc1)
- dli1 (meiotic dynein intermediate light chain Dli1/Dil1)
